Block vertebrae
Homo sapiens, Human Phenotype Ontology gene annotations

Congenital synostosis between two or more adjacent vertebrae (partial or complete fusion of adjacent vertabral bodies).

Identifier: HP:0003305
Parent terms: is a Vertebral fusion

Genes with this phenotype in their diseases (6):
- DLL3 (delta like canonical Notch ligand 3): spondylocostal dysostosis 1, autosomal recessive (OMIM:277300)
- FLNB (filamin B): spondylocarpotarsal synostosis syndrome (OMIM:272460)
- HES7 (hes family bHLH transcription factor 7): spondylocostal dysostosis 4, autosomal recessive (OMIM:613686)
- MESP2 (mesoderm posterior bHLH transcription factor 2): spondylocostal dysostosis 1, autosomal recessive (OMIM:277300)
- SF3B2 (splicing factor 3b subunit 2): craniofacial microsomia 1 (OMIM:164210)
- ZIC3 (Zic family zinc finger 3): heterotaxy, visceral, 1, X-linked (OMIM:306955, 1/2)
